communication disorder
Xenopus tropicalis, Alliance of Genome Resources disease annotations

A specific developmental disorder that involves specific developmental disorders of speech and language.

Identifier: DOID:2033
Synonyms: Acquired Communication Disorder; acquired communication disorders; Childhood Communication Disorder; childhood communication disorders; Communication Disabilities; Communication Disability
Parent terms: is a specific developmental disorder; is a Neurobehavioral Manifestations; is a Neurodevelopmental Disorders
Child terms with annotated genes: agnosia (22); learning disability (15); speech disorder (20); language disorder (46)
Evidence codes: IEA electronic annotation

Associated genes (3):
- col6a3 (collagen type VI alpha 3 chain): implicated via orthology, IEA based on COL6A3 (Hsa)
- ddb1 (damage-specific DNA binding protein 1): implicated via orthology, IEA based on DDB1 (Hsa)
- ndufa11 (NADH:ubiquinone oxidoreductase subunit A11): implicated via orthology, IEA based on NDUFA11 (Hsa)

Further genes annotated to more specific terms (89):
- XB5964270 (provisional ortholog of F-box and WD repeat domain containing 7)
- cacna1i (calcium channel, voltage-dependent, T type, alpha 1I subunit)
- dscaml1 (Down syndrome cell adhesion molecule like 1)
- pnkp (polynucleotide kinase 3'-phosphatase)
- otof (otoferlin)
- timm8b (translocase of inner mitochondrial membrane 8 homolog B)
- sel1l (SEL1L adaptor subunit of SYVN1 ubiquitin ligase)
- taf8 (TATA-box binding protein associated factor 8)
- slc6a4 (solute carrier family 6 (neurotransmitter transporter), member 4)
- LOC100491574 (F-box/WD repeat-containing protein 7)
- LOC101734139 (F-box/WD repeat-containing protein 7)
- gamt (guanidinoacetate N-methyltransferase)
- tiam1 (T cell lymphoma invasion and metastasis)
- thumpd1 (THUMP domain containing 1)
- gnai1 (guanine nucleotide binding protein (G protein), alpha inhibiting activity polypeptide 1)
- tnrc6b (trinucleotide repeat containing 6B)
- foxp1 (forkhead box P1)
- tanc1 (tetratricopeptide repeat, ankyrin repeat and coiled-coil containing 1)
- LOC105947157 (F-box/WD repeat-containing protein 7-like)
- LOC101733582 (F-box/WD repeat-containing protein 7)
- mef2c (MADS box transcription enhancer factor 2, polypeptide C (myocyte enhancer factor 2C))
- gatm (glycine amidinotransferase (L-arginine:glycine amidinotransferase))
- madd (MAP-kinase activating death domain)
- eef1d (eukaryotic translation elongation factor 1 delta (guanine nucleotide exchange protein))
- stim1 (stromal interaction molecule 1)
- LOC101734025 (F-box/WD repeat-containing protein 7)
- tnpo1 (transportin 1)
- foxp2 (forkhead box P2)
- drd4 (dopamine receptor D4)
- gabbr1 (gamma-aminobutyric acid (GABA) B receptor, 1)
- tnpo2 (transportin 2)
- ywhaz (tyrosine 3-monooxygenase/tryptophan 5-monooxygenase activation protein zeta)
- syn1 (synapsin I)
- cnot1 (CCR4-NOT transcription complex subunit 1)
- arpc4 (actin related protein 2/3 complex subunit 4)
- cntnap2 (contactin associated protein 2)
- meis2 (Meis homeobox 2)
- ap4e1 (adaptor related protein complex 4 subunit epsilon 1)
- gria2 (glutamate receptor, ionotropic, AMPA 2)
- ntng2 (netrin G2)
- fbxw7 (F-box and WD repeat domain containing 7)
- cct3 (chaperonin containing TCP1 subunit 3)
- dnaaf4 (dynein axonemal assembly factor 4)
- tm4sf20 (transmembrane 4 L six family member 20)
- med16 (mediator complex subunit 16)
- prps1 (phosphoribosyl pyrophosphate synthetase 1)
- setd1a (SET domain containing 1A)
- prpsap2 (phosphoribosyl pyrophosphate synthetase-associated protein 2)
- rnf168 (ring finger protein 168, E3 ubiquitin protein ligase)
- LOC100492569 (F-box/WD repeat-containing protein 7)
- pik3r5 (phosphoinositide-3-kinase regulatory subunit 5)
- LOC116410231 (F-box/WD repeat-containing protein 7-like)
- gon4l (gon-4-like)
- tanc2 (tetratricopeptide repeat, ankyrin repeat and coiled-coil containing 2)
- LOC101734255 (F-box/WD repeat-containing protein 7)
- ube4a (ubiquitination factor E4A)
- dhx30 (DEAH-box helicase 30)
- flvcr1 (FLVCR choline and heme transporter 1)
- aifm1 (apoptosis inducing factor, mitochondria associated 1)
- dcdc2 (doublecortin domain containing 2)
- fdxr (ferredoxin reductase)
- ankk1 (ankyrin repeat and kinase domain containing 1)
- diaph1 (diaphanous related formin 1)
- znf142 (zinc finger protein 142)
- dclk2 (doublecortin like kinase 2)
- cacna1c (calcium channel, voltage-dependent, L type, alpha 1C subunit)
- tmem43 (transmembrane protein 43)
- drd2 (dopamine receptor D2)
- setd1b (SET domain containing 1B)
- timm8a (translocase of inner mitochondrial membrane 8A)
- diaph3 (diaphanous related formin 3)
- LOC108644489 (F-box/WD repeat-containing protein 7)
- aptx (aprataxin)
- polg (polymerase (DNA) gamma, catalytic subunit)
- dcx (doublecortin)
- chd3 (chromodomain helicase DNA binding protein 3)
- setx (senataxin)
- LOC100496047 (F-box/WD repeat-containing protein 7)
- zc4h2 (zinc finger, C4H2 domain containing)
- ikbkg (inhibitor of nuclear factor kappa B kinase subunit gamma)
- f5 (coagulation factor V (proaccelerin, labile factor))
- orai1 (ORAI calcium release-activated calcium modulator 1)
- elavl4 (ELAV like neuron-specific RNA binding protein 4)
- smg9 (SMG9 nonsense mediated mRNA decay factor)
- dclk1 (doublecortin like kinase 1)
- diaph2 (diaphanous related formin 2)
- nav3 (neuron navigator 3)
- prpsap1 (phosphoribosyl pyrophosphate synthetase-associated protein 1)
- inpp4a (inositol polyphosphate-4-phosphatase type I A)
